Klebsiella phage K11: curated Gene Ontology annotations
Source: UniProt-GOA
Evidence codes: EXP inferred from experiment

5'-3' RNA polymerase activity (molecular function, GO:0034062)
- 1 (DNA-directed RNA polymerase): enables, EXP PMID:10336867

N-acetylmuramoyl-L-alanine amidase activity (molecular function, GO:0008745)
- Q3ZFI3 (Endolysin): enables, EXP PMID:22832988
